GO term: positive regulation of non-canonical Wnt signaling pathway
Species: Bos taurus
Database: Gene Ontology annotations
Description: Any process that activates or increases the frequency, rate or extent of non-canonical Wnt-activated signaling pathway.
Identifier: GO:2000052
Synonyms: positive regulation of beta-catenin-independent Wnt receptor signaling pathway; positive regulation of non-canonical Wnt receptor signaling pathway; positive regulation of non-canonical Wnt receptor signalling pathway; positive regulation of non-canonical Wnt-activated signaling pathway
Parent terms: is a positive regulation of Wnt signaling pathway; is a regulation of non-canonical Wnt signaling pathway
Regulates: positively regulates non-canonical Wnt signaling pathway
Child terms with annotated genes: positive regulation of Wnt signaling pathway, planar cell polarity pathway (2)
Aspect: biological process
Evidence codes: IEA electronic annotation; ISS sequence or structural similarity

Genes annotated directly (4):
- RSPO3 (R-spondin 3): involved in, ISS; IEA
- WNT5A (Wnt family member 5A): involved in, IEA
- NKD1 (NKD inhibitor of WNT signaling pathway 1): involved in, IEA
- A0AAF6ZDH4: involved in, IEA

Further genes annotated to more specific terms (1):
PLEKHA4
